# sequestering of calcium ion (GO:0051208)

Organism: Homo sapiens
Source: miEAA, GO Annotations indirect mature

microRNAs (186):
hsa-miR-3929, hsa-miR-6789-5p, hsa-miR-663a, hsa-miR-637, hsa-miR-4651, hsa-miR-5698, hsa-miR-6721-5p, hsa-miR-149-5p, hsa-miR-7154-3p, hsa-miR-5194, hsa-miR-148b-3p, hsa-miR-1275, hsa-miR-4450, hsa-miR-7110-5p, hsa-miR-5703, hsa-miR-1910-5p, hsa-miR-4433a-3p, hsa-miR-7160-5p, hsa-miR-615-3p, hsa-miR-1343-3p, hsa-miR-181a-5p, hsa-miR-4476, hsa-miR-3123, hsa-miR-5010-5p, hsa-miR-4779,
hsa-miR-181b-5p, hsa-miR-3915, hsa-miR-4739, hsa-miR-1-3p, hsa-miR-6883-5p, hsa-miR-6848-5p, hsa-miR-875-3p, hsa-miR-6783-3p, hsa-miR-6794-5p, hsa-miR-6777-5p, hsa-miR-4525, hsa-miR-6770-5p, hsa-miR-6849-3p, hsa-miR-608, hsa-miR-1252-3p, hsa-miR-510-5p, hsa-miR-1827, hsa-miR-1245b-3p, hsa-miR-6752-5p, hsa-miR-130b-3p, hsa-miR-6785-5p, hsa-miR-8085, hsa-miR-625-5p, hsa-miR-1321, hsa-miR-1910-3p,
hsa-miR-101-3p, hsa-miR-4749-5p, hsa-miR-6132, hsa-miR-6756-5p, hsa-miR-6732-5p, hsa-miR-4716-3p, hsa-miR-1225-3p, hsa-miR-3141, hsa-miR-4697-5p, hsa-miR-4434, hsa-miR-5192, hsa-miR-302f, hsa-miR-4468, hsa-miR-6838-3p, hsa-miR-765, hsa-miR-27b-3p, hsa-miR-3646, hsa-miR-6731-5p, hsa-miR-3662, hsa-miR-219b-3p, hsa-miR-3148, hsa-miR-4262, hsa-miR-3664-3p, hsa-miR-6499-3p, hsa-miR-658,
hsa-miR-4706, hsa-miR-6086, hsa-miR-2278, hsa-miR-6766-5p, hsa-miR-25-5p, hsa-miR-6884-5p, hsa-miR-6878-5p, hsa-miR-320a-3p, hsa-miR-6824-5p, hsa-miR-5681a, hsa-miR-4665-5p, hsa-miR-455-3p, hsa-miR-6846-5p, hsa-miR-6852-5p, hsa-miR-3928-3p, hsa-miR-181d-5p, hsa-miR-6124, hsa-miR-6894-5p, hsa-miR-92a-2-5p, hsa-miR-6125, hsa-miR-6836-5p, hsa-miR-27a-3p, hsa-miR-148a-3p, hsa-miR-616-5p, hsa-miR-6716-3p,
hsa-miR-26b-5p, hsa-miR-4428, hsa-miR-16-5p, hsa-miR-4478, hsa-miR-423-3p, hsa-miR-6783-5p, hsa-miR-3175, hsa-miR-4695-5p, hsa-miR-4278, hsa-miR-766-5p, hsa-miR-124-3p, hsa-miR-6742-3p, hsa-miR-6738-5p, hsa-miR-152-3p, hsa-miR-3116, hsa-miR-516a-5p, hsa-miR-6876-5p, hsa-miR-6842-5p, hsa-miR-512-5p, hsa-miR-1908-5p, hsa-miR-4693-3p, hsa-miR-939-3p, hsa-miR-3179, hsa-miR-6782-5p, hsa-miR-1253,
hsa-miR-582-5p, hsa-miR-484, hsa-miR-4472, hsa-miR-4649-3p, hsa-miR-6722-3p, hsa-miR-4533, hsa-miR-1266-5p, hsa-miR-4763-3p, hsa-miR-128-3p, hsa-miR-1909-3p, hsa-miR-433-3p, hsa-miR-1237-5p, hsa-miR-6516-5p, hsa-miR-6805-5p, hsa-miR-4516, hsa-miR-216a-5p, hsa-miR-486-3p, hsa-miR-218-5p, hsa-miR-223-3p, hsa-miR-335-5p, hsa-miR-148a-5p, hsa-miR-1207-5p, hsa-miR-4756-5p, hsa-miR-6771-3p, hsa-miR-4768-3p,
hsa-miR-665, hsa-miR-4728-5p, hsa-miR-7847-3p, hsa-miR-4272, hsa-miR-4488, hsa-miR-5197-3p, hsa-miR-4518, hsa-miR-412-3p, hsa-miR-206, hsa-miR-181c-5p, hsa-miR-613, hsa-miR-6787-5p, hsa-miR-149-3p, hsa-miR-192-5p, hsa-miR-122-5p, hsa-miR-3154, hsa-miR-4447, hsa-miR-377-5p, hsa-miR-4534, hsa-miR-7111-5p, hsa-miR-203a-3p, hsa-miR-6870-5p, hsa-miR-15a-5p, hsa-miR-98-5p, hsa-miR-1914-3p,
hsa-miR-6511a-5p, hsa-miR-6825-5p, hsa-miR-485-5p, hsa-miR-4723-5p, hsa-miR-222-3p, hsa-miR-7154-5p, hsa-miR-92a-3p, hsa-miR-3919, hsa-miR-342-3p, hsa-miR-6889-5p, hsa-miR-26a-5p
